congenital neuronal ceroid lipofuscinosis 10
Homo sapiens, GenCC gene-disease validity submissions

Identifier: MONDO:0979371

Genes (1):
- CTSD (cathepsin D): supportive (autosomal recessive, Orphanet) PMID:32412666 PMID:34684815
